Non-Small Cell Carcinoma
Homo sapiens, Harmonizome dataset DisGeNET Gene-Disease Associations

Link: https://www.disgenet.org/browser/0/1/0/C1266002
Set type: disease
Association: gene-disease associations curated from genetic association studies
Measurement: genetic association by data aggregation from genome-wide association and other genetic association studies

Genes (31):
FHIT KIF5B UVRAG EGFR CYP19A1 STIP1 CD274 CKAP4 ESR2 TP63 RPSA HOPX NNAT GOLM1 ARMH1 IL9 MAPK1 ZFR RABEPK SPP1 ID1 PSMD7 SRC LANCL1 RPE65
ARHGEF2 CSF1R EBNA1BP2 ALK ST13 GRIN2B
